# thiamine metabolic process

Organism: Macaca mulatta
Source: Gene Ontology annotations
Aspect: biological process
Evidence codes: IEA electronic annotation

The chemical reactions and pathways involving thiamine (vitamin B1), a water soluble vitamin present in fresh vegetables and meats, especially liver.

Genes annotated directly (3):
- ACP3 (acid phosphatase 3): involved in, IEA
- THTPA (thiamine triphosphatase): involved in, IEA
- TPK1 (thiamin pyrophosphokinase 1): involved in, IEA

Identifier: GO:0006772
Synonyms: thiamin metabolic process; thiamin metabolism; thiamine metabolism; vitamin B1 metabolic process; vitamin B1 metabolism
Parent terms: is a primary alcohol metabolic process; is a thiamine-containing compound metabolic process
Child terms with annotated genes: thiamine biosynthetic process (1)
